PMC4580625-pone.0138726.s006.xlsx-Immune Molecular modules-YY1 Mod YY1
Homo sapiens, Enrichr library Rummagene transcription factors

Study: PMC4580625
Set type: gene sets mined from supplementary tables of open-access papers
Resource: https://rummagene.com/

Genes (99):
- AKNA (AT-hook transcription factor)
- TAF4 (TATA-box binding protein associated factor 4)
- PDPK1 (3-phosphoinositide dependent protein kinase 1)
- UBL3 (ubiquitin like 3)
- RAB11FIP4 (RAB11 family interacting protein 4)
- HNRNPUL1 (heterogeneous nuclear ribonucleoprotein U like 1)
- KPNA1 (karyopherin subunit alpha 1)
- KAT6A (lysine acetyltransferase 6A)
- TRIM24 (tripartite motif containing 24)
- ARID3B (AT-rich interaction domain 3B)
- STRN (striatin)
- GMCL1 (germ cell-less 1, spermatogenesis associated)
- PUM2 (pumilio RNA binding family member 2)
- THAP1 (THAP domain containing 1)
- PDPK2P (3-phosphoinositide dependent protein kinase 2, pseudogene)
- PACS1 (phosphofurin acidic cluster sorting protein 1)
- WDR47 (WD repeat domain 47)
- MOB4 (MOB family member 4, phocein)
- PLEKHG3 (pleckstrin homology and RhoGEF domain containing G3)
- HEXIM1 (HEXIM P-TEFb complex subunit 1)
- FRMD8P1 (FERM domain containing 8 pseudogene 1)
- DR1 (down-regulator of transcription 1)
- DYRK1A (dual specificity tyrosine phosphorylation regulated kinase 1A)
- SKI (SKI proto-oncogene)
- SP3 (Sp3 transcription factor)
- DCUN1D1 (defective in cullin neddylation 1 domain containing 1)
- RAB5B (RAB5B, member RAS oncogene family)
- MBP (myelin basic protein)
- CALCOCO1 (calcium binding and coiled-coil domain 1)
- GATAD2B (GATA zinc finger domain containing 2B)
- UBE2G1 (ubiquitin conjugating enzyme E2 G1)
- PHF20 (PHD finger protein 20)
- PWWP2A (PWWP domain containing 2A)
- STK4 (serine/threonine kinase 4)
- CTDSP2 (CTD small phosphatase 2)
- LSM14A (LSM14A mRNA processing body assembly factor)
- RAD21 (RAD21 cohesin complex component)
- SMAD2 (SMAD family member 2)
- CRKL (CRK like proto-oncogene, adaptor protein)
- ACTN4 (actinin alpha 4)
- ABHD13 (abhydrolase domain containing 13)
- ZRANB1 (zinc finger RANBP2-type containing 1)
- TMX4 (thioredoxin related transmembrane protein 4)
- BRAP (BRCA1 associated protein)
- MAPK1 (mitogen-activated protein kinase 1)
- ISG20L2 (interferon stimulated exonuclease gene 20 like 2)
- ERBIN (erbb2 interacting protein)
- SLAIN2 (SLAIN family member 2)
- WAPL (WAPL cohesin release factor)
- GMCL2 (germ cell-less 2, spermatogenesis associated)
- NCOA6 (nuclear receptor coactivator 6)
- EIF4EBP2 (eukaryotic translation initiation factor 4E binding protein 2)
- TBC1D20 (TBC1 domain family member 20)
- TADA2B (transcriptional adaptor 2B)
- CDC42SE1 (CDC42 small effector 1)
- NCOA1 (nuclear receptor coactivator 1)
- MKRN2 (makorin ring finger protein 2)
- FOXJ2 (forkhead box J2)
- ZNF398 (zinc finger protein 398)
- DPP8 (dipeptidyl peptidase 8)
- BICRAL (BICRA like chromatin remodeling complex associated protein)
- PIK3C3 (phosphatidylinositol 3-kinase catalytic subunit type 3)
- JADE1 (jade family PHD finger 1)
- ASB7 (ankyrin repeat and SOCS box containing 7)
- FBXL20 (F-box and leucine rich repeat protein 20)
- ITCH (itchy E3 ubiquitin protein ligase)
- AKIRIN1 (akirin 1)
- PHF2 (PHD finger protein 2)
- ZNF384 (zinc finger protein 384)
- AKT1 (AKT serine/threonine kinase 1)
- FOXN3 (forkhead box N3)
- FNBP1 (formin binding protein 1)
- ZC3H4 (zinc finger CCCH-type containing 4)
- VEZF1 (vascular endothelial zinc finger 1)
- CCDC186 (coiled-coil domain containing 186)
- NR3C1 (nuclear receptor subfamily 3 group C member 1)
- FIP1L1 (factor interacting with PAPOLA and CPSF1)
- TAOK3 (TAO kinase 3)
- IDS (iduronate 2-sulfatase)
- LIN54 (lin-54 DREAM MuvB core complex component)
- SAP130 (Sin3A associated protein 130)
- RNF44 (ring finger protein 44)
- JAK1 (Janus kinase 1)
- KLF3 (KLF transcription factor 3)
- RNF38 (ring finger protein 38)
- RTF1 (RTF1 homolog, Paf1/RNA polymerase II complex component)
- YY1 (YY1 transcription factor)
- MSL2 (MSL complex subunit 2)
- FRMD8 (FERM domain containing 8)
- GATAD2A (GATA zinc finger domain containing 2A)
- RMND5A (required for meiotic nuclear division 5 homolog A)
- GSK3B (glycogen synthase kinase 3 beta)
- EXOC8 (exocyst complex component 8)
- BRPF3 (bromodomain and PHD finger containing 3)
- SF3A1 (splicing factor 3a subunit 1)
- PRRC2A (proline rich coiled-coil 2A)
- WDR82 (WD repeat domain 82)
- ZNF148 (zinc finger protein 148)
- BRD3 (bromodomain containing 3)
